mir34a
Homo sapiens, Harmonizome dataset GeneRIF Biological Term Annotations

Set type: biological term
Association: gene-biological term associations from literature-supported statements describing functions of genes
Measurement: association by literature curation

Genes (84):
AGT, AXL, BAX, BBC3, BCL2, CASP3, CCND1, CD44, CDK4, CDK6, CDKN2A, CEBPA, CTNNB1, CYBB, DAPK1, DLL1, E2F1, E2F3, EPHA5, FAS, FOSL1, FOXP1, FUT4, FUT8, GALNT7,
HMGB1, HNF1A, HNF4A, HSF1, ING2, JAG1, KCNH1, KLF4, KLRK1, L1CAM, LMTK3, MDM2, MET, MIR122, MIR124-1, MIR125A, MIR145, MIR155, MIR15A, MIR16-1, MIR17, MIR192, MIR194-1, MIR200C, MIR203A,
MIR21, MIR22, MIR24-1, MIR29A, MIR29C, MIR34A, MIR34B, MIR34C, MIR483, MIRLET7A1, MYB, MYBL2, MYC, MYCN, NOTCH1, PCBP2, PDGFRA, PDGFRB, PEBP4, POU5F1, PROM1, PTK2, RXRA, SIRT1, SIRT6,
TGFB1, TLR4, TP53, TP63, ULBP2, VEGFA, WNT1, YY1, ZEB1
